Organism: Homo sapiens
Source: ChEA3 tissue library, fibroblast
Content: genes co-expressed with the factor in samples of this tissue

Co-expressed genes (300):
RP11-73B8.2, ZFP30, VN1R88P, OR7H1P, MSH6, ZNF733P, BNIP3P30, OR7E19P, DHRS2, ZNF699, ZNF492, CCDC144NL, SLC9A3P2, AACSP1, OR2L13, ZNF723, FRG2EP, AC004004.2, ESCO2, SFTA3, BNIP3P35, FTCD, ZNF679, NKX2-1, MSH2,
BNIP3P31, LIFR, UBTFL3, MARK2P11, RP11-440D17.2, AC092664.1, H2BC27P, ZNF676, ADARB1, RP11-10F11.3, ZNF730, ZNF849P, TEX19, CLPTM1L, H2AC19, C1QL4, ZNF607, MIMS1, ZNF727, MRGBP, ZNF542P, MEIOB, RP11-740C1.2, SKP2, CH17-53B9.2,
FOXN2, H1-2, THAP12P8, ZNF98, ZNF680P1, ZNF729, PRKCE, RP11-561N12.2, WDR74, H1-4, ZNF841, H2AC13, PSG9, H2BC18, ZNF714, LRPPRC, LONRF2P1, MAPK9, PCLO, H2AC11, BCHE, MCFD2, AC002310.11, SPATA31C2, MPP7,
GON4L, H3C10, OR2X1P, RNMT, LMNB2, SLCO4A1, H2BC8, PPM1B, H3C12, H2AZ2, CTD-2140B24.4, NUCKS1, DEK, ZNF738, CLK3P2, RP11-359H18.2, ZNF736P6Y, HELZ2, H3C3, ZNF736, TRIP13, ZNF257, H1-5, H2BC5, TCFL5,
MTMR8, H3C8, VN1R85P, PDSS1P2, DIDO1, H2BC12, ZNF45, AVPR2, CTD-2012B7.1, ZNF431, GID8, OR4K7P, DPPA4, PSG2, DNAH11, H3C15, H3C14, ALYREF, MCM2, CCT5, H2BC9, H2BC11, ZNF354B, AJAP1, ZNF100,
NDUFV3, NUP155, H3C7, FIGNL1, STOX1, RP1-34B20.21, PREPL, ZNF299P, KRT8P14, RRP1, CTD-2561J22.2, ZNF354C, LSM14B, H2AC6, ARFGEF2, STAU1, RPL13P12, BACH1, OR2L8, ZNF99, H2AC16, HMGB3P12, OGFR, ICE1, UBTFL5,
KBTBD11-OT1, UBE2SP1, UBE2QL1, FBXO11, TOPBP1, EIF3B, H1-3, NKX2-8, RPS4XP8, DOCK2, SDC4, LMNB1, RPL23AP76, UBBP4, UBE2SP2, ARHGEF10, PDXK, H2BC4, DEFB132, GUSBP12, RP3-486D24.1, LHX2, DSPP, DNAJC5, RPSAP34,
THADA, ZNF718, BNIP3P29, MIOXP1, TPI1P1, GTF2IP2, LACTBL1, CALM2P1, BPIFB6, RP3-375P9.2, RAD54L2, CBX3, DYRK1A, PGAM5, TRIO, CTD-3105H18.16, CT476828.21, CT476828.5, KCNH3, RP11-1E11.1, SUMO2P1, TRAPPC10, SNAPC1, CRISP1, H2BC21,
RP11-757O6.4, SLFN11, PPP4R1, MYBL2, NLRP6, KRT18P15, CST9, H2BC17, ATP6V0A4, RPL7AP58, MARVELD2, ALPG, SMCHD1, PLEKHJ1, SPX, TMPO, P2RY10BP, ZNF804B, AC092569.2, GPR42, CYP2C19, LCN8, H4C14, USP37, HSD3BP2,
DUX4L19, SIGLEC12, TLR12P, NEDD9, STAG2, H2BC13, HLTF, SPC24, ZNF788P, RPL31P1, ADCY9, ZNF541, ZNF638, RPL13AP3, ZNF404, BNIP3P41, MEX3D, RP11-53I6.1, KRT18P65, RBM38, TK1, FABP3P2, MEST, MROH4P, OTULIN,
MTCH1, LONRF2P2, C16orf78, IL7R, RPL7P3, NLRP2B, AC008069.2, WDR76, OR1M1, MYO18B, ELOA3DP, KLHL11, OR2G6, ZNF646P1, THEMIS3P, APCS, RP11-380D15.2, TLK1P1, RP11-41L14.1, IFNL3, NCR2, VN1R36P, TRPC2, CTD-2014B16.1, OR2AP1,
FAM47A, RP11-342M1.6, KRT125P, AQP12B, KRT18P50, AC013461.1, OR5BL1P, MTND2P18, SRBD1, LOXHD1, MCM3AP, RP11-59D5__B.3, PPIAP31, H2BC10, KRT18P20, RPL13AP23, RP11-501H19.2, MTND4P5, ZNF850, RP11-692E14.1, ITIH6, HDGFL1, ENTR1P1, ABCD1P2, POM121L3P

Transcription factor: ZNF479 (zinc finger protein 479)
